Gene class: Stickler syndrome
Species: Homo sapiens
Database: Human Protein Atlas

Genes (7):
- COL11A2 (collagen type XI alpha 2 chain)
- COL2A1 (collagen type II alpha 1 chain)
- LOXL3 (lysyl oxidase like 3)
- COL9A3 (collagen type IX alpha 3 chain)
- COL9A1 (collagen type IX alpha 1 chain)
- COL11A1 (collagen type XI alpha 1 chain)
- COL9A2 (collagen type IX alpha 2 chain)
